Organism: Xenopus laevis
Source: Gene Ontology annotations
Aspect: biological process
Evidence codes: IEA electronic annotation

Genes annotated directly (1):
- itgb1.S (integrin subunit beta 1 S homeolog): acts upstream of or within, IEA

GO term: larval development
The process whose specific outcome is the progression of the larva over time, from its formation to the mature structure. The larva is the early, immature form of an that at birth or hatching is fundamentally unlike its parent and must metamorphose before assuming the adult characters.
Identifier: GO:0002164
Parent terms: is a multicellular organism development; is a post-embryonic development; is a animal gross anatomical part developmental process
